Organism: Homo sapiens
Source: TransmiR v3, ChIP-seq

Level 1: binding at a predicted promoter (189):
hsa-mir-6077, hsa-mir-4638, hsa-mir-4674, hsa-mir-24-1, hsa-mir-4726, hsa-mir-4734, hsa-mir-6529, hsa-mir-7112, hsa-mir-7847, hsa-mir-505, hsa-mir-3124, hsa-mir-9903, hsa-mir-612, hsa-mir-9898, hsa-let-7b, hsa-mir-4530, hsa-mir-219a-1, hsa-mir-6089-1, hsa-mir-3661, hsa-mir-661, hsa-let-7a-1, hsa-mir-3678, hsa-mir-1234, hsa-mir-23b, hsa-mir-4660,
hsa-mir-125b-1, hsa-mir-6131, hsa-mir-3688-2, hsa-let-7a-2, hsa-mir-10397, hsa-mir-10526, hsa-mir-1285-2, hsa-mir-4440, hsa-mir-12122, hsa-mir-6084, hsa-mir-1913, hsa-mir-4678, hsa-mir-5191, hsa-mir-4999, hsa-mir-1271, hsa-mir-7703, hsa-mir-6770-2, hsa-mir-12132, hsa-mir-10393, hsa-mir-5787, hsa-mir-4802, hsa-let-7a-3, hsa-mir-4514, hsa-mir-1183, hsa-mir-1843,
hsa-mir-3132, hsa-mir-3913-2, hsa-mir-3198-2, hsa-mir-6773, hsa-let-7f-1, hsa-mir-10522, hsa-mir-6859-2, hsa-mir-1180, hsa-mir-12135, hsa-mir-548f-3, hsa-mir-6511a-2, hsa-mir-3198-1, hsa-mir-6833, hsa-mir-1538, hsa-mir-6892, hsa-mir-1284, hsa-mir-9718, hsa-mir-1184-1, hsa-mir-4737, hsa-mir-6777, hsa-mir-21, hsa-mir-10399, hsa-mir-200b, hsa-mir-4279, hsa-mir-626,
hsa-mir-5693, hsa-mir-107, hsa-mir-3180-1, hsa-mir-3609, hsa-mir-5696, hsa-mir-7155, hsa-mir-3190, hsa-mir-6745, hsa-mir-582, hsa-mir-6813, hsa-mir-9851, hsa-mir-26a-1, hsa-mir-200a, hsa-mir-4712, hsa-mir-6879, hsa-mir-4669, hsa-mir-3178, hsa-mir-3143, hsa-mir-155, hsa-mir-3199-1, hsa-mir-3197, hsa-mir-1302-3, hsa-mir-12130, hsa-mir-3180-2, hsa-mir-1303,
hsa-mir-4785, hsa-mir-6871, hsa-mir-4763, hsa-mir-4796, hsa-mir-2467, hsa-mir-6821, hsa-mir-4683, hsa-mir-6798, hsa-mir-640, hsa-mir-3650, hsa-mir-4800, hsa-mir-1229, hsa-mir-6081, hsa-mir-651, hsa-mir-3928, hsa-mir-548e, hsa-mir-1302-2, hsa-mir-5087, hsa-mir-342, hsa-mir-4322, hsa-mir-3182, hsa-mir-4757, hsa-mir-5188, hsa-mir-3619, hsa-mir-4667,
hsa-mir-6073, hsa-mir-7976, hsa-mir-3184, hsa-mir-4258, hsa-mir-6808, hsa-mir-4775, hsa-mir-6505, hsa-mir-8076, hsa-mir-3960, hsa-mir-2861, hsa-mir-3919, hsa-mir-551a, hsa-mir-27b, hsa-mir-100, hsa-mir-7845, hsa-mir-4793, hsa-let-7d, hsa-mir-4486, hsa-mir-5584, hsa-mir-2355, hsa-mir-7850, hsa-mir-6796, hsa-mir-658, hsa-mir-4690, hsa-mir-8058,
hsa-mir-7107, hsa-mir-4733, hsa-mir-129-2, hsa-mir-190a, hsa-mir-429, hsa-mir-10400, hsa-mir-203b, hsa-mir-4442, hsa-mir-320e, hsa-mir-6825, hsa-mir-10394, hsa-mir-3649, hsa-mir-4298, hsa-mir-568, hsa-mir-4296, hsa-mir-639, hsa-mir-4520-2, hsa-mir-3913-1, hsa-mir-6799, hsa-mir-564, hsa-mir-33b, hsa-mir-4767, hsa-mir-3188, hsa-mir-150, hsa-mir-3202-1,
hsa-mir-550a-3, hsa-mir-6090, hsa-mir-12119, hsa-mir-197, hsa-mir-670, hsa-mir-4716, hsa-mir-5692c-2, hsa-mir-3180-3, hsa-mir-8063, hsa-mir-8061, hsa-mir-10392, hsa-mir-4441, hsa-mir-1302-10, hsa-mir-4754

Level 2: binding at a promoter supported by high-throughput data (508):
hsa-let-7g, hsa-let-7i, hsa-mir-101-2, hsa-mir-103a-1, hsa-mir-103a-2, hsa-mir-106b, hsa-mir-1178, hsa-mir-1181, hsa-mir-1182, hsa-mir-1226, hsa-mir-1227, hsa-mir-1228, hsa-mir-1231, hsa-mir-1233-1, hsa-mir-1233-2, hsa-mir-1236, hsa-mir-1237, hsa-mir-1238, hsa-mir-1244-1, hsa-mir-1248, hsa-mir-1254-1, hsa-mir-1255a, hsa-mir-1255b-2, hsa-mir-1256, hsa-mir-1262,
hsa-mir-1266, hsa-mir-1273c, hsa-mir-1273d, hsa-mir-1273f, hsa-mir-1273g, hsa-mir-1276, hsa-mir-1277, hsa-mir-1278, hsa-mir-128-1, hsa-mir-1281, hsa-mir-1285-1, hsa-mir-1287, hsa-mir-1288, hsa-mir-1289-1, hsa-mir-1291, hsa-mir-1292, hsa-mir-1293, hsa-mir-1294, hsa-mir-1296, hsa-mir-1302-11, hsa-mir-1302-4, hsa-mir-1304, hsa-mir-1305, hsa-mir-1306, hsa-mir-1307,
hsa-mir-130b, hsa-mir-1322, hsa-mir-1343, hsa-mir-135b, hsa-mir-140, hsa-mir-148b, hsa-mir-151a, hsa-mir-1537, hsa-mir-1539, hsa-mir-181a-1, hsa-mir-181a-2, hsa-mir-181b-1, hsa-mir-181b-2, hsa-mir-182, hsa-mir-1825, hsa-mir-183, hsa-mir-185, hsa-mir-186, hsa-mir-191, hsa-mir-1914, hsa-mir-203a, hsa-mir-2110, hsa-mir-2116, hsa-mir-218-1, hsa-mir-22,
hsa-mir-224, hsa-mir-2277, hsa-mir-2278, hsa-mir-23a, hsa-mir-24-2, hsa-mir-25, hsa-mir-27a, hsa-mir-2909, hsa-mir-296, hsa-mir-298, hsa-mir-301b, hsa-mir-3064, hsa-mir-30a, hsa-mir-30b, hsa-mir-30c-1, hsa-mir-30c-2, hsa-mir-30d, hsa-mir-30e, hsa-mir-3115, hsa-mir-3116-1, hsa-mir-3120, hsa-mir-3121, hsa-mir-3122, hsa-mir-3125, hsa-mir-3126,
hsa-mir-3128, hsa-mir-3130-2, hsa-mir-3133, hsa-mir-3134, hsa-mir-3136, hsa-mir-3138, hsa-mir-3139, hsa-mir-3140, hsa-mir-3146, hsa-mir-3150a, hsa-mir-3153, hsa-mir-3155a, hsa-mir-3157, hsa-mir-3158-1, hsa-mir-3160-1, hsa-mir-3164, hsa-mir-3165, hsa-mir-3173, hsa-mir-3175, hsa-mir-3177, hsa-mir-3179-1, hsa-mir-3179-4, hsa-mir-3183, hsa-mir-3192, hsa-mir-3193,
hsa-mir-3199-2, hsa-mir-320a, hsa-mir-320b-2, hsa-mir-324, hsa-mir-33a, hsa-mir-340, hsa-mir-3607, hsa-mir-361, hsa-mir-3610, hsa-mir-3614, hsa-mir-3615, hsa-mir-3618, hsa-mir-3620, hsa-mir-3651, hsa-mir-3652, hsa-mir-3653, hsa-mir-3654, hsa-mir-3655, hsa-mir-3657, hsa-mir-3658, hsa-mir-3662, hsa-mir-3677, hsa-mir-3680-1, hsa-mir-3680-2, hsa-mir-3684,
hsa-mir-3692, hsa-mir-378d-2, hsa-mir-378j, hsa-mir-3909, hsa-mir-3912, hsa-mir-3916, hsa-mir-3917, hsa-mir-3936, hsa-mir-3939, hsa-mir-3941, hsa-mir-3942, hsa-mir-3944, hsa-mir-423, hsa-mir-424, hsa-mir-425, hsa-mir-4263, hsa-mir-4285, hsa-mir-4292, hsa-mir-4295, hsa-mir-4306, hsa-mir-4308, hsa-mir-4315-1, hsa-mir-4315-2, hsa-mir-4326, hsa-mir-4422,
hsa-mir-4427, hsa-mir-4434, hsa-mir-4444-1, hsa-mir-4448, hsa-mir-4449, hsa-mir-4451, hsa-mir-4452, hsa-mir-4453, hsa-mir-4458, hsa-mir-4459, hsa-mir-4467, hsa-mir-4469, hsa-mir-4470, hsa-mir-4479, hsa-mir-4482, hsa-mir-4489, hsa-mir-4498, hsa-mir-4499, hsa-mir-4503, hsa-mir-4504, hsa-mir-450a-1, hsa-mir-450a-2, hsa-mir-450b, hsa-mir-4511, hsa-mir-4512,
hsa-mir-4515, hsa-mir-4517, hsa-mir-452, hsa-mir-4522, hsa-mir-4523, hsa-mir-4534, hsa-mir-4633, hsa-mir-4639, hsa-mir-4642, hsa-mir-4644, hsa-mir-4646, hsa-mir-4648, hsa-mir-4651, hsa-mir-4655, hsa-mir-4657, hsa-mir-4658, hsa-mir-4659a, hsa-mir-4663, hsa-mir-4666a, hsa-mir-4668, hsa-mir-4672, hsa-mir-4673, hsa-mir-4676, hsa-mir-4677, hsa-mir-4680,
hsa-mir-4685, hsa-mir-4687, hsa-mir-4706, hsa-mir-4707, hsa-mir-4720, hsa-mir-4723, hsa-mir-4727, hsa-mir-4728, hsa-mir-4730, hsa-mir-4738, hsa-mir-4741, hsa-mir-4742, hsa-mir-4744, hsa-mir-4748, hsa-mir-4749, hsa-mir-4750, hsa-mir-4751, hsa-mir-4753, hsa-mir-4755, hsa-mir-4761, hsa-mir-4762, hsa-mir-4765, hsa-mir-4766, hsa-mir-4771-2, hsa-mir-4774,
hsa-mir-4777, hsa-mir-4779, hsa-mir-4781, hsa-mir-4782, hsa-mir-4786, hsa-mir-4795, hsa-mir-4797, hsa-mir-4804, hsa-mir-484, hsa-mir-491, hsa-mir-499a, hsa-mir-5000, hsa-mir-5001, hsa-mir-5006, hsa-mir-5009, hsa-mir-5010, hsa-mir-503, hsa-mir-5047, hsa-mir-5088, hsa-mir-5089, hsa-mir-5090, hsa-mir-5091, hsa-mir-5094, hsa-mir-5095, hsa-mir-5192,
hsa-mir-5194, hsa-mir-542, hsa-mir-544b, hsa-mir-548a-3, hsa-mir-548ac, hsa-mir-548al, hsa-mir-548am, hsa-mir-548ar, hsa-mir-548at, hsa-mir-548aw, hsa-mir-548c, hsa-mir-548d-1, hsa-mir-548h-3, hsa-mir-548j, hsa-mir-548k, hsa-mir-548l, hsa-mir-548n, hsa-mir-548o-2, hsa-mir-548u, hsa-mir-550a-1, hsa-mir-550a-2, hsa-mir-553, hsa-mir-554, hsa-mir-555, hsa-mir-558,
hsa-mir-5581, hsa-mir-5582, hsa-mir-5585, hsa-mir-5588, hsa-mir-562, hsa-mir-567, hsa-mir-5687, hsa-mir-5695, hsa-mir-5697, hsa-mir-5706, hsa-mir-571, hsa-mir-574, hsa-mir-576, hsa-mir-579, hsa-mir-580, hsa-mir-581, hsa-mir-583, hsa-mir-586, hsa-mir-588, hsa-mir-589, hsa-mir-590, hsa-mir-591, hsa-mir-593, hsa-mir-597, hsa-mir-607,
hsa-mir-6070, hsa-mir-6075, hsa-mir-6079, hsa-mir-611, hsa-mir-6125, hsa-mir-6133, hsa-mir-614, hsa-mir-615, hsa-mir-616, hsa-mir-621, hsa-mir-623, hsa-mir-624, hsa-mir-625, hsa-mir-627, hsa-mir-628, hsa-mir-629, hsa-mir-630, hsa-mir-632, hsa-mir-636, hsa-mir-638, hsa-mir-641, hsa-mir-643, hsa-mir-644a, hsa-mir-647, hsa-mir-648,
hsa-mir-6501, hsa-mir-6506, hsa-mir-6508, hsa-mir-6509, hsa-mir-6511a-1, hsa-mir-6512, hsa-mir-6513, hsa-mir-6514, hsa-mir-6515, hsa-mir-6516, hsa-mir-659, hsa-mir-664a, hsa-mir-671, hsa-mir-6719, hsa-mir-6721, hsa-mir-6727, hsa-mir-6728, hsa-mir-6729, hsa-mir-6732, hsa-mir-6733, hsa-mir-6734, hsa-mir-6735, hsa-mir-6736, hsa-mir-6737, hsa-mir-6738,
hsa-mir-6739, hsa-mir-6740, hsa-mir-6741, hsa-mir-6742, hsa-mir-6743, hsa-mir-6747, hsa-mir-6748, hsa-mir-6749, hsa-mir-6750, hsa-mir-6751, hsa-mir-6752, hsa-mir-6753, hsa-mir-6754, hsa-mir-6755, hsa-mir-6758, hsa-mir-6759, hsa-mir-6762, hsa-mir-6766, hsa-mir-6768, hsa-mir-6769a, hsa-mir-6770-1, hsa-mir-6770-3, hsa-mir-6775, hsa-mir-6776, hsa-mir-6778,
hsa-mir-6779, hsa-mir-6780a, hsa-mir-6780b, hsa-mir-6781, hsa-mir-6783, hsa-mir-6785, hsa-mir-6786, hsa-mir-6787, hsa-mir-6789, hsa-mir-6793, hsa-mir-6797, hsa-mir-6800, hsa-mir-6801, hsa-mir-6802, hsa-mir-6803, hsa-mir-6804, hsa-mir-6805, hsa-mir-6806, hsa-mir-6807, hsa-mir-6812, hsa-mir-6814, hsa-mir-6817, hsa-mir-6818, hsa-mir-6819, hsa-mir-6820,
hsa-mir-6822, hsa-mir-6823, hsa-mir-6824, hsa-mir-6826, hsa-mir-6827, hsa-mir-6830, hsa-mir-6831, hsa-mir-6832, hsa-mir-6835, hsa-mir-6837, hsa-mir-6838, hsa-mir-6840, hsa-mir-6842, hsa-mir-6843, hsa-mir-6844, hsa-mir-6845, hsa-mir-6847, hsa-mir-6848, hsa-mir-6849, hsa-mir-6850, hsa-mir-6851, hsa-mir-6852, hsa-mir-6853, hsa-mir-6855, hsa-mir-6856,
hsa-mir-6857, hsa-mir-6859-1, hsa-mir-6859-3, hsa-mir-6861, hsa-mir-6862-1, hsa-mir-6862-2, hsa-mir-6864, hsa-mir-6865, hsa-mir-6866, hsa-mir-6868, hsa-mir-6870, hsa-mir-6874, hsa-mir-6875, hsa-mir-6876, hsa-mir-6877, hsa-mir-6878, hsa-mir-6882, hsa-mir-6884, hsa-mir-6886, hsa-mir-6888, hsa-mir-6889, hsa-mir-6890, hsa-mir-6893, hsa-mir-6894, hsa-mir-6895,
hsa-mir-7-1, hsa-mir-7106, hsa-mir-7109, hsa-mir-7110, hsa-mir-7111, hsa-mir-7161, hsa-mir-761, hsa-mir-762, hsa-mir-765, hsa-mir-769, hsa-mir-7705, hsa-mir-7706, hsa-mir-7851, hsa-mir-7856, hsa-mir-7974, hsa-mir-8055, hsa-mir-8057, hsa-mir-8066, hsa-mir-8072, hsa-mir-8073, hsa-mir-8075, hsa-mir-8077, hsa-mir-877, hsa-mir-922, hsa-mir-92b,
hsa-mir-93, hsa-mir-933, hsa-mir-937, hsa-mir-939, hsa-mir-940, hsa-mir-942, hsa-mir-943, hsa-mir-96

Transcription factor: MAFB (MAF bZIP transcription factor B)
